# Descending Thin Limb Cell Type 2, kidney

Organism: Homo sapiens
Source: Human Reference Atlas ASCT+B tables
Organ: kidney
References: https://doi.org/10.1101/2021.07.28.454201; PMID:31689386; https://doi.org/10.1016/j.devcel.2019.10.005; https://doi.org/10.1038/s41467-019-10861-2; https://doi.org/10.1681/ASN.2020010071

Gene markers (6):
AQP1, CRYAB, SLC39A8, SLC4A11, SLC9A3, TACSTD2

Protein markers (1):
AQP1

Located in: descending thin limb of loop of Henle 2
